Venezuelan equine encephalitis virus (strain Mena II): curated Gene Ontology annotations
Source: UniProt-GOA
Evidence codes: ISS sequence or structural similarity

host cell Golgi apparatus (cellular component, GO:0044177)
- P36331 (Structural polyprotein): located in, ISS

host cell cytoplasm (cellular component, GO:0030430)
- P36331: located in, ISS
- Q9WJC7 (Polyprotein P1234): located in, ISS

host cell cytoplasmic vesicle membrane (cellular component, GO:0044162)
- Q9WJC7: located in, ISS

host cell endoplasmic reticulum (cellular component, GO:0044165)
- P36331: located in, ISS

host cell nucleus (cellular component, GO:0042025)
- P36331: located in, ISS
- Q9WJC7: located in, ISS

host cell plasma membrane (cellular component, GO:0020002)
- P36331: located in, ISS
- Q9WJC7: located in, ISS

virion membrane (cellular component, GO:0055036)
- P36331: located in, ISS

ATP hydrolysis activity (molecular function, GO:0016887)
- Q9WJC7: enables, ISS

mRNA 5'-triphosphate monophosphatase activity (molecular function, GO:0140818)
- Q9WJC7: enables, ISS

poly(A) RNA polymerase activity (molecular function, GO:1990817)
- Q9WJC7: enables, ISS

ribonucleoside triphosphate phosphatase activity (molecular function, GO:0017111)
- Q9WJC7: enables, ISS

symbiont-mediated suppression of host toll-like receptor signaling pathway (biological process, GO:0039722)
- P36331: involved in, ISS
